# cytoplasmic translation (GO:0002181)

Organism: Caenorhabditis elegans
Source: WormEnrichr library GO Biological Process AutoRIF Predicted zscore
Set type: genes predicted for the term from their co-expression with genes already linked to it

Genes (200):
aex-3, akap-1, amt-3, atf-7, attf-3, B0511.12, B0546.3, bris-1, bug-1, C01F1.6, C03H5.6, C32D5.10, camt-1, cdka-1, cha-1, ckr-2, clh-2, cls-3, cnk-1, cpna-5, csk-1, cyld-1, daf-1, daf-19, daf-2,
daf-4, daf-5, dagl-2, dgk-3, dgk-4, dgk-5, DH11.5, dip-2, dkf-2, dmsr-8, dop-2, dop-5, dyn-1, efr-3, egl-10, egl-27, egl-4, ehs-1, F10E7.9, F28C1.3, F41H10.3, F53C11.5, F54C8.6, F54C9.7, F56C9.10,
fmil-1, fnip-2, frm-8, frpr-19, fzr-1, gbb-1, gei-17, glc-3, gpa-7, gpcp-1, gpr-158, grk-1, grk-2, hda-4, hecd-1, hpo-11, ida-1, ikke-1, ilcr-1, ipla-2, ipla-6, jip-1, jnk-1, K10C3.4, K11H12.9,
kcnl-3, kin-4, kvs-3, lat-1, let-526, let-711, let-765, lin-45, lin-59, lst-6, M01B12.4, M02E1.1, M03C11.1, maco-1, magi-1, mapk-15, mask-1, mbk-2, mfsd-6, mgl-3, mig-38, miz-1, mnk-1, mrck-1, mtm-10,
mtm-3, mtm-6, nca-2, ncx-4, nhl-2, nhr-20, nhr-4, nhr-71, nhr-88, nlr-1, npp-7, nrx-1, nsf-1, nte-1, olrn-1, pac-1, pcf-11, pde-2, pde-3, pdfr-1, pdzd-8, phkb-1, pis-1, pkc-1, plx-1,
pmr-1, pqn-20, pqn-87, prhg-1, ptc-1, ptp-3, qui-1, R04E5.8, rabx-5, rbc-1, rbc-2, rbf-1, rgs-6, rimb-1, rin-1, rpi-2, rpm-1, rskn-1, sax-7, sel-5, set-16, sipa-1, skn-1, sma-9, snx-27,
spk-1, srsy-2, ssl-1, sul-2, sulp-1, sur-2, syd-1, T04C9.1, T11G6.5, T28B11.1, T28D6.5, tbc-8, toe-4, tol-1, trk-1, trp-2, trpp-9, ttc-17, twk-2, tyra-3, unc-10, unc-103, unc-108, unc-11, unc-14,
unc-16, unc-2, unc-26, unc-34, unc-40, unc-73, unc-79, unc-94, vab-1, vps-50, wdfy-3, wnk-1, xpo-1, Y43F8C.3, Y50D7A.8, Y54G2A.26, Y71G10AR.4, Y75B8A.13, zer-1, zfp-1, ZK1307.7, ZK524.4, ZK688.5, ztf-17, ztf-7
